# regulation of chloride transport

Organism: Saccharomyces cerevisiae S288C
Source: Gene Ontology annotations
Aspect: biological process
Evidence codes: IMP mutant phenotype

Any process that modulates the frequency, rate or extent of chloride transport.

Genes annotated directly (1):
- YHL008C (uncharacterized protein): involved in, IMP PMID:18378800

Identifier: GO:2001225
Parent terms: is a regulation of monoatomic anion transport
Regulates: regulates chloride transport
